ClinVar Gene-Phenotype Associations
Organism: Homo sapiens
Source: Harmonizome
SNP-phenotype associations curated by ClinVar users from various sources

## Fanconi-Bickel syndrome
Genes: SLC2A2

## Ischiopatellar dysplasia
Genes: TBX4

## Enamel-renal syndrome
Genes: FAM20A

## Dilated cardiomyopathy 1II
Genes: CRYAB

## Spondylometaepiphyseal dysplasia short limb-hand type
Genes: DDR2

## Familial hemiplegic migraine type 2
Genes: ATP1A2

## Combined deficiency of sialidase AND beta galactosidase
Genes: CTSA

## Jervell and Lange-Nielsen syndrome
Genes: KCNQ1

## GLYCOGEN STORAGE DISEASE II, ADULT FORM
Genes: GAA

## Deafness, autosomal recessive 37
Genes: MYO6

## Osteopetrosis autosomal recessive 2
Genes: TNFSF11

## ATR-X syndrome
Genes: ATRX

## Hereditary cancer-predisposing syndrome:Hereditary diffuse gastric cancer
Genes: CDH1

## Generalized epilepsy with febrile seizures plus, type 2
Genes: SCN1A

## Arrhythmogenic right ventricular cardiomyopathy, type 1
Genes: TGFB3

## Ménière's disease
Genes: DTNA, TIMCC

## Spondyloepiphyseal dysplasia with congenital joint dislocations
A spondyloepimetaphyseal dysplasia that is characterized by short stature of prenatal onset, joint dislocations (knees, hips, radial heads), club feet, and limitation of range of motion that can involve all large joints. (Human Disease Ontology, DOID_0050813)
Genes: CHST3

## Bile acid malabsorption, primary
Genes: SLC10A2

## Deafness, autosomal dominant 13
Genes: COL11A2

## Complement component 4, partial deficiency of, due to dysfunctional c1 inhibitor
Genes: SERPING1

## Renal-hepatic-pancreatic dysplasia 2
Genes: NEK8

## Parkinson disease 11
Genes: GIGYF2

## Joubert syndrome 13
Genes: TCTN1

## Maturity-onset diabetes of the young, type 3
Genes: HNF1A

## Impdh2 enzyme activity, variation in
Genes: IMPDH2

## Immunodeficiency with hyper IgM type 1
Genes: CD40LG

## Neutral lipid storage disease with myopathy
Genes: PNPLA2

## Hyperekplexia 3
Genes: SLC6A5

## Fanconi anemia, complementation group Q
Genes: ERCC4

## Deafness, autosomal recessive 89
Genes: KARS1

